# PMC6658504-41467 2019 11132 MOESM4 ESM.xlsx-gene expression-Supplementary Data 1 Genes Up- Or Down-Regulated By JMJD6 shRNA-1 And JMJD6 shRNA-2

Organism: Homo sapiens
Source: Enrichr library Rummagene signatures
Set type: gene sets mined from supplementary tables of open-access papers
Resource: https://rummagene.com/

Labelled up (657):
AAK1, ABCA5, ABCB10, ABCF2, ABCF2-H2BK1, ABHD13, ABHD2, ABRACL, ACAD10, ACBD5, ADCK2, ADI1, AFF3, AGO1, AGTRAP, AK4, AK4P3, AKAP6, ALCAM, ALG14, ALK, ANGPT2, ANK2, ANKAR, ANO10,
APBA1, APC, APCDD1, ARHGEF3, ARMH4, ARRDC4, ASB13, ATCAY, ATG4A, ATP1B1, ATP6V0E2, ATP6V1H, ATP8A1, ATP9B, ATXN7, ATXN7L3, AURKA, AVL9, B3GALNT2, BAG2, BAHD1, BCL2L13, BCL7A, BCS1L, BDH2,
BEX4, BNIP1, BORA, BRI3BP, BRINP3, BRIP1, BTBD7, BTBD8, CA12, CAB39L, CACNA2D1, CACNB1, CACUL1, CALCOCO1, CAMK2N1, CAP2, CASP6, CASQ2, CCDC126, CCNJ, CD151, CD164, CD9, CDC14A, CDC14B,
CDC14C, CDC42SE1, CDCA7, CDCA7L, CDH15, CDK19, CDKL5, CENPI, CENPU, CEP85, CERS2, CES4A, CHGA, CHML, CHRFAM7A, CHRNA7, CIART, CILK1, CISH, CLHC1, CLIP3, CLVS1, CMTM7, CNIH3, CNRIP1,
CNTN1, COL11A1, COL5A1, COLGALT1, COPS9, COQ10A, CORO2B, CPEB2, CPEB4, CREBRF, CRKL, CSMD3, CTDSPL, CTH, CTNNA2, CTSF, CXCL12, CYB561A3, CYB5D1, DALRD3, DARS1, DCBLD1, DCHS2, DCLK3, DCTPP1,
DDN, DGKB, DHRS13, DHRS2, DIABLO, DLG4, DLX4, DNAAF9, DNAJC28, DNM3, DOK2, DPF3, DPM1, DPYSL3, DPYSL5, DRAM2, DSCAML1, DSE, DSEL, DTNA, DUSP14, DYNLT2B, DYRK1B, DYRK4, E2F1,
E2F2, E2F3, EDA2R, EDEM1, EDEM3, EGR1, EI24, EIF2B2, EIF6, ELMO1, EMB, ENPP2, EPB41L4B, EPHB2, EPHB6, EPM2AIP1, ERAL1, ERLIN1, ERO1B, ESPL1, EXTL3, FABP12, FABP3, FAIM, FAIM2,
FAM174A, FAM185A, FAM20C, FAM3C, FAM53B, FAXDC2, FBXL17, FBXO25, FBXO32, FBXO45, FBXW8, FHIT, FKBP14, FNDC5, FOCAD, FOXM1, FPGS, FRMPD1, FRRS1, FRRS1L, FRS2, FSCN1, FSTL4, FYTTD1, FZD1,
GAB1, GABBR1, GALNS, GALNT17, GAREM2, GATM, GBP1, GBP2, GBP3, GFRA3, GINS4, GLCE, GLIPR2, GLUD1, GLUD2, GLUL, GMFB, GNAI2, GNB4, GNB5, GNPNAT1, GPR137C, GPR83, GPR85, GPT2,
GRAP, GRAPL, GREB1L, GRIK2, GRK6, GTF2H3, GTPBP4, GXYLT2, H2BC13, H2BC26, HAUS2, HBP1, HEXIM2, HGH1, HGSNAT, HIBCH, HIPK3, HMBS, HOXD13, HRH3, HROB, HS3ST4, HSD17B14, HSPA13, HSPA4L,
HTR3A, HTRA1, HUNK, HYCC2, HYOU1, IGBP1, IGBP1C, IL12RB2, IMMP1L, ING4, INSIG2, IPO8, IQUB, IRF2, ISLR2, ITFG1, ITPRID1, ITPRIPL1, JAGN1, JKAMP, JMJD6, KALRN, KBTBD8, KCNH7, KCNJ6,
KCNK5, KCTD10, KIDINS220, KIF18B, KIF3A, KIF5A, KLHL21, KLHL24, KLHL28, KLHL9, LAGE3, LAMA1, LAMP1, LAYN, LGALSL, LIMCH1, LIN7C, LINGO2, LMAN1, LPCAT3, LPGAT1, LRCH2, LRP12, LRRC58, LRRC8A,
LSAMP, LTBP4, LTN1, LYST, MAD2L1BP, MAFB, MAGI1, MAML1, MANSC1, MAP3K13, MAP9, MAPK10, MAPK14, MAPK1IP1L, MATCAP2, MBOAT1, MCL1, MCM5, MCMBP, MED20, MEGF9, METTL5, MFAP2, MFSD6, MGAT4C,
MICOS10, MICU3, MIGA1, MINDY2, MMACHC, MOAP1, MPLKIP, MRPL40, MTSS1, MYB, MYOG, MYT1, NAA38, NAA50, NAGA, NALF1, NAXD, NBEA, NCAPG2, NCOA1, NDUFB3, NECAP1, NEXMIF, NFATC3, NFKB1,
NHLH1, NKX3-1, NLGN3, NLK, NOLC1, NPLOC4, NR3C1, NRG1, NRIP3, NRM, NTRK3, NUDCD2, NUDT10, NUDT11, NUP210, NUS1, OGFOD1, OPTN, OSCP1, OXR1, P3H1, P4HA1, PAK1, PAK3, PANK4,
PAQR7, PAQR9, PARP16, PARP9, PBDC1, PBLD, PCBD2, PCDH18, PCYT1B, PDCD6IP, PDZD2, PEX11B, PEX12, PFDN1, PFKFB3, PHF1, PHF19, PHTF2, PIGL, PIGV, PIK3C3, PKD1L2, PKN3, PLA2G2A, PLAUR,
PLD5, PLEKHA6, PLEKHA8, PLEKHA8P1, PLEKHG4, PLK2, PLPPR4, PLPPR5, PLXNA1, POFUT3, POFUT4, POLR2C, POLR3G, POP5, PPIF, PPP1R11, PPP2R2B, PPP2R2D, PPP3CB, PPP4R1, PRKACB, PRKD3, PRKX, PRKY, PROSER3,
PSAP, PSMG3, PSRC1, PTDSS1, PTGR3, PTPRK, PTPRM, PYGO2, QPRT, QRFPR, QSOX2, RAB23, RAB3A, RAB3B, RABGAP1L, RABL3, RAD54L, RAD54L2, RAPGEF2, RAPH1, RASL10B, RASL11A, RASL11B, RASSF3, RBM24,
REEP4, RELT, RFLNB, RFNG, RFXAP, RGS5, RGS8, RIGI, RIOX2, RLIM, RMI2, RNF11, RNF114, RNF122, RNF41, RNF6, RPS6KA1, RPS6KA3, RRAGA, RRP1B, RUFY2, RUFY3, RUSC2, RYK, RYR2,
SALL2, SARM1, SCG2, SCN3A, SCOC, SCRT1, SEL1L3, SEMA4G, SERINC1, SERINC2, SERP1, SERPINI1, SESN3, SEZ6L, SFT2D2, SFXN5, SGIP1, SGPP2, SH3BGRL2, SH3GL1, SHANK2, SLC16A1, SLC16A7, SLC17A7, SLC19A2,
SLC1A5, SLC20A1, SLC22A5, SLC25A19, SLC25A26, SLC25A30, SLC25A39, SLC25A53, SLC29A1, SLC29A2, SLC35A4, SLC37A4, SLC39A1, SLC39A14, SLC39A8, SLC41A2, SLC48A1, SLC9A7, SMARCD3, SMIM18, SMPD2, SMURF2, SNAP23, SNAP91, SNAPIN,
SNRNP48, SNRPB, SNX16, SOAT1, SORD, SPATA7, SPC24, SPOPL, SPOUT1, SPTSSB, SQSTM1, SSX2IP, ST6GALNAC3, ST8SIA2, ST8SIA3, STEAP1, STEAP1B, STK33, STK35, STMN4, SULT4A1, SUSD4, SUV39H1, SV2B, SYNJ1,
SYT1, SYT11, SYT4, SZRD1, TAF11, TAFA2, TANC1, TAS2R3, TBC1D19, TBC1D20, TBC1D24, TBC1D2B, TBC1D9, TCF3, TCP11L2, TEAD2, TECTA, TENT5A, TERF2IP, TESC, TEX15, TEX261, TGIF2, THAP11, THAP12,
THAP2, THSD7A, THSD7B, TIMCC, TIPARP, TK1, TLCD1, TM2D3, TMEM123, TMEM126B, TMEM150A, TMEM150C, TMEM170A, TMEM218, TMEM245, TMEM39B, TMEM59, TMOD2, TNFSF4, TOMM5, TONSL, TOX, TOX3, TRAM2, TRAPPC13,
TRIAP1, TRIM14, TRIM42, TRIM71, TSHZ2, TSPAN12, TTBK1, TTC23, TTLL11, TULP3, TVP23B, TVP23C, TVP23C-CDRT4, TXLNG, TYW3, UBA2, UBE2H, UBE2W, UBQLN4, UBXN8, UEVLD, UGDH, UHMK1, UNG, USP38,
USP46, VAMP2, VAMP4, VARS2, VPS37C, VPS4B, WASF2, WDCP, WDR82, XKR9, XRCC3, XRRA1, YIPF2, YPEL5, ZBTB34, ZBTB5, ZBTB8B, ZC3HAV1L, ZCCHC8, ZDHHC6, ZFP14, ZFP36L2, ZIK1, ZMAT1, ZNF185,
ZNF189, ZNF248, ZNF267, ZNF488, ZNF689, ZNF836, ZNF841

Study: PMC6658504
